PMC10501637__F5
Homo sapiens, Harmonizome dataset PFOCR Pathway Figure Associations 2024

PPI network analysis of total DEGs in ELMOD3mut and ELMOD3corrected iPSCs (Pathway Figure Optical Character Recognition, )

Study: PMC10501637
Link: https://pfocr.wikipathways.org/figures/PMC10501637__F5.html
Set type: pathway
Association: protein-pathway associations extracted from figures in published literature
Measurement: association by literature curation

Genes (51):
VIM, AVPR2, ANXA1, CCKBR, BDKRB2, RLN2, MYL7, CALCA, ACTC1, ADORA1, CCK, EDNRB, CHRM3, ATP1A4, GRPR, GNA15, SPP1, IGFBP5, CXCL2, NMU, EFNA3, KNG1, XCL2, FAM20A, KCNMA1,
CLDN4, NEFL, SCT, CXCL6, CNR1, EDN1, CX3CL1, GALR1, ATP2B2, PTAFR, POMC, PRPH, AGT, RS1, APLN, GABRB2, SHC3, EFNA1, GABRA3, EPHA8, LPAR6, PCSK9, TAC1, EPHA3, GRM4,
ADM
